microRNA set: MFACR
Species: Rattus norvegicus
Database: miEAA, NPInter mature

microRNAs (1):
- rno-miR-652-3p
